microRNA set: Lrrc39
Species: Mus musculus
Database: miEAA, miRTarBase mature

microRNAs (7):
mmu-miR-1195, mmu-miR-1199-5p, mmu-miR-24-3p, mmu-miR-3089-5p, mmu-miR-3092-3p, mmu-miR-3106-5p, mmu-miR-546
